16954541
Arabidopsis thaliana, miEAA, miRBase Pubmed precursor

microRNAs (102):
- ath-MIR166e
- ath-MIR160a
- ath-MIR397b
- ath-MIR169i
- ath-MIR170
- ath-MIR158a
- ath-MIR775
- ath-MIR397a
- ath-MIR169g
- ath-MIR396a
- ath-MIR393a
- ath-MIR157b
- ath-MIR166f
- ath-MIR774a
- ath-MIR171c
- ath-MIR395f
- ath-MIR157c
- ath-MIR773a
- ath-MIR396b
- ath-MIR782
- ath-MIR169d
- ath-MIR399d
- ath-MIR169m
- ath-MIR395d
- ath-MIR171a
- ath-MIR169a
- ath-MIR169c
- ath-MIR169h
- ath-MIR162b
- ath-MIR169n
- ath-MIR156b
- ath-MIR169b
- ath-MIR472
- ath-MIR390a
- ath-MIR166c
- ath-MIR780
- ath-MIR165b
- ath-MIR172c
- ath-MIR166a
- ath-MIR156a
- ath-MIR167b
- ath-MIR398c
- ath-MIR395e
- ath-MIR169l
- ath-MIR160b
- ath-MIR156f
- ath-MIR157d
- ath-MIR395c
- ath-MIR167a
- ath-MIR166d
- ath-MIR172a
- ath-MIR394a
- ath-MIR398b
- ath-MIR156c
- ath-MIR778
- ath-MIR771
- ath-MIR164b
- ath-MIR399b
- ath-MIR165a
- ath-MIR166g
- ath-MIR169e
- ath-MIR169k
- ath-MIR169j
- ath-MIR399c
- ath-MIR157a
- ath-MIR172d
- ath-MIR319a
- ath-MIR162a
- ath-MIR399f
- ath-MIR400
- ath-MIR159b
- ath-MIR160c
- ath-MIR395a
- ath-MIR172b
- ath-MIR166b
- ath-MIR319b
- ath-MIR173
- ath-MIR168a
- ath-MIR390b
- ath-MIR159a
- ath-MIR408
- ath-MIR777
- ath-MIR403
- ath-MIR395b
- ath-MIR399e
- ath-MIR156d
- ath-MIR393b
- ath-MIR171b
- ath-MIR164a
- ath-MIR779
- ath-MIR394b
- ath-MIR776
- ath-MIR399a
- ath-MIR402
- ath-MIR156e
- ath-MIR781a
- ath-MIR163
- ath-MIR168b
- ath-MIR398a
- ath-MIR167d
- ath-MIR161
- ath-MIR169f
